norepinephrine uptake
Rattus norvegicus, Gene Ontology annotations

The directed movement of norepinephrine into a cell, typically presynaptic neurons or glial cells. Norepinephrine (3,4-dihydroxyphenyl-2-aminoethanol) is a hormone secreted by the adrenal medulla and a neurotransmitter in the sympathetic peripheral nervous system and in some tracts of the CNS. It is also the biosynthetic precursor of epinephrine.

Identifier: GO:0051620
Synonyms: levarterenol reuptake; levarterenol uptake; noradrenaline reuptake; noradrenaline uptake; norepinephrine import; norepinephrine reuptake
Parent terms: is a catecholamine uptake
Aspect: biological process
Evidence codes: IDA direct assay; IEA electronic annotation; IMP mutant phenotype; ISO sequence orthology

Genes annotated directly (8):
- Slc22a3 (solute carrier family 22 member 3): involved in, ISO
- Slc29a4 (solute carrier family 29 member 4): involved in, IEA; ISO
- Slc6a2 (solute carrier family 6 member 2): acts upstream of or within, ISO | involved in, IDA PMID:10196144; IEA; ISO
- Slc18a1 (solute carrier family 18 member A1): involved in, ISO
- Slc22a1 (solute carrier family 22 member 1): involved in, IDA PMID:9776363; IEA; ISO
- Slc6a3 (solute carrier family 6 member 3): involved in, IEA
- Slc22a2 (solute carrier family 22 member 2): involved in, ISO
- Slc18a2 (solute carrier family 18 member A2): involved in, IMP PMID:1438304
